# Increased Circulating Cholesterol Level MP:0005178

Organism: Mus musculus
Source: Enrichr library MGI Mammalian Phenotype Level 4 2024
Set type: genes associated with a phenotype
Resource: http://www.informatics.jax.org/

Genes (313):
Abcc2, Abcg2, Abcg8, Acot12, Adcy10, Adcyap1, Adipor1, Agl, Agpat2, Ak4, Alg8, Alms1, Ampd2, Angptl6, Ankrd11, Ano8, Ap1m2, Ap2a2, Ap4m1, Apc, Apoa1, Apoa2, Apoc1, Apoe, Aqp1,
Aqp3, Aqp8, Arhgdia, Arrb2, Aspm, Aspn, Asxl2, Atp11c, Atxn2, Banp, Bbs4, Bco1, Bloc1s1, Bmal1, Bnip3, Brd2, Brwd1, Bscl2, Btbd9, C1ql4, C4bp, Cacng3, Cav1, CCL15, Cd22,
Cdc42, Cdca7l, Cdh9, Cdkn1a, Cdkn1b, Cebpa, Ces1g, Cfap119, CHRFAM7A, Cib2, Cidec, Clcnka, Clock, Clpp, Clps, Cmpk2, Col4a5, Cpe, Cps1, Crh, Cspg4, Scp2, Ctf1, Cxcl9, Cyp17a1,
Cyp19a1, Cyp27a1, CYP2C23P, Cyp7a1, Dbi, Dgkk, Dguok, Dlk1, Dnajc7, Dntt, Dsg1a, Dtx1, Duox2, Duoxa2, Echdc1, Ecrg4, Efhb, Eftud2, Ehmt1, Elmod2, Epm2a, Ercc8, Esr1, Fbxo9, Ferry3,
Ffar4, Fgf10, Fgf20, Fgf21, Fgf23, Firrm, Flvcr2, Fndc7, Fstl1, Fto, G6pc1, Gcgr, Gde1, Gemin4, Gfpt1, Ggps1, Gimap6, Gnmt, Gpat3, Gpbar1, Gpd2, Gpihbp1, Gpr12, Gpr26, Grm3,
Grxcr1, GULOP, H3-3A, Hbs1l, Hif1an, Hint2, Hnf1a, Hnf4a, Hpn, Hsd11b1, Hspa5, Ift43, Igfals, Ikzf2, Il10, Ing5, Irgm1, Irs2, Jund, Kat8, Kcne3, Elk3, Kctd1, Kctd19, Kdm3a,
KIAA1958, Kif13b, Kmt2b, Krt32, Lamb2, Lcn2, Ldlr, Ldlrap1, Lep, Lepr, Lipc, Lipe, Lipg, Lmf1, Lmna, Lpcat2, Lpl, Lrba, Lrrk1, Map3k10, Mc4r, Mcu, Mdk, Mecp2, Mettl16,
Mettl22, Mgst1, Mocos, Nab1, Ncapd3, Ncoa6, Neu2, Nisch, Nmu, Nodal, Nos2, Nos3, Npc1, Nphp3, Npl, Nptn, Nr1h3, Nr1h4, Nrxn2, Ntf5, Obp2b, Oca2, Osbpl8, Osmr, Parp4,
Pbx3, Pcsk2, Pdpn, Pdzk1, Phf8, Pik3c2a, Pik3c2g, Plagl2, Pllp, Plvap, Plxnc1, Pon2, Pon3, Ppara, Pparg, Prdm12, Prdx3, Prkra, Psen1, Ptpn23, Rab43, Ralgapa1, Rasal3, Rbl2, Rbm14,
Rec8, Reg3g, Rexo2, Rgs4, Rhag, Rnf10, Rnf144b, Rnf25, Rrm2b, Rsbn1, Cd36, Scarb1, Sdc1, Sec61a1, SERF1A, Serpina12, Serpinb2, Serpinb5, Sirt2, Sirt3, Sirt6, Sla2, Slc10a2, Slc10a3, Slc10a6, Rfc1,
Slc24a4, Slc28a1, Slc2a8, Slc37a4, Slc3a1, Slc46a3, Slc5a5, Slc7a2, Slc9a4, SLCO1B1, Sln, Snap25, Snrk, Snx15, Snx6, Snx8, Soat1, Spryd3, Sqstm1, Sstr1, Stx2, Stx6, Taf2, Tcaim, Tchp,
Tfec, Tgfb1i1, THUMPD3-AS1, Tlr5, Tm9sf4, Tmem129, Tns2, Tpo, Trappc10, Trappc9, Trh, Trip13, Trpc2, Trub2, Tshr, Tspan17, Tub, Txnip, Uaca, Ube2j1, Ube2o, Ube3c, Uhmk1, Ulk3, Unc5cl,
Uox, Urm1, Usp12, Usp53, Vldlr, Wdfy2, Wnt1, Wrn, Zc3h13, Zfp202, Zmym4, ZNF175
